# translation preinitiation complex

Organism: Homo sapiens
Source: Harmonizome dataset GO Cellular Component Annotations 2015
Set type: cellular component

A ribonucleoprotein complex that contains the small ribosomal subunit, a translation initiation ternary complex (i.e. an initiator tRNA, GTP, and an IF2 or eIF2 complex), and an mRNA. (Gene Ontology, GO_0070993)

Genes (16):
EIF3L, EIF3G, EIF3A, EIF3J, EIF2S1, EIF3CL, EIF3F, EIF3E, EIF3C, EIF3D, EIF3B, EIF3K, EIF3H, EIF3M, EIF3I, DHX29

Link: http://amigo.geneontology.org/amigo/term/GO:0070993
